Organism: Caenorhabditis elegans
Source: Gene Ontology annotations
Aspect: molecular function
Evidence codes: IBA biological aspect of ancestor; IDA direct assay; IEA electronic annotation; ISS sequence or structural similarity

Genes annotated directly (3):
- famk-1 (Extracellular serine/threonine protein kinase CeFam20): enables, IDA PMID:23754375
- ipgm-1 (2,3-bisphosphoglycerate-independent phosphoglycerate mutase): enables, IEA; IBA
- ttx-7 (Inositol monophosphatase ttx-7): enables, ISS

Genes annotated directly: enables, IBA (7):
- argn-1 (Arginase)
- crn-1 (Flap endonuclease 1)
- pck-1 (Phosphoenolpyruvate carboxykinase)
- pck-2 (Phosphoenolpyruvate carboxykinase)
- pck-3 (phosphoenolpyruvate carboxykinase (GTP))
- sod-2 (Superoxide dismutase)
- sod-3 (Superoxide dismutase)

Genes annotated directly: enables, IEA (10):
dcap-2, gly-12, gly-14, icpp-55, K12C11.1, lap-1, lap-2, mre-11, ndx-3, pef-1

GO term: manganese ion binding
Binding to a manganese ion (Mn).
Identifier: GO:0030145
Synonyms: manganese binding; Mn binding
Parent terms: is a transition metal ion binding
